GO term: cell motility involved in cerebral cortex radial glia guided migration
Species: Sus scrofa
Database: Gene Ontology annotations
Description: The movement of a cell along the process of a radial glial cell involved in cerebral cortex glial-mediated radial migration.
Identifier: GO:0021814
Synonyms: cell locomotion involved in cerebral cortex glial-mediated radial migration
Parent terms: is a cell motility; part of cerebral cortex radial glia-guided migration
Child terms with annotated genes: modulation of microtubule cytoskeleton involved in cerebral cortex radial glia guided migration (2)
Aspect: biological process
Evidence codes: IEA electronic annotation

Genes annotated directly (1):
- DAB2IP (DAB2 interacting protein): involved in, IEA

Further genes annotated to more specific terms (2):
SRGAP2, SUN1
